Vsmc_19, allen brain
Homo sapiens, Human Reference Atlas ASCT+B tables

Located in: brain
Organ: allen brain
References: Siletti, Kimberly et al. 2022. "Transcriptomic diversity of cell types across the adult human brain." bioRxiv. https://doi.org/10.1101/2022.10.12.511898; https://doi.org/10.1101/2022.10.12.511898

Gene markers (2):
- ACTA2 (actin alpha 2, smooth muscle)
- MECOM (MDS1 and EVI1 complex locus)
